Disease: keratosis
Species: Mus musculus
Database: Rat Genome Database disease ontology annotations
Description: A skin disease characterized_by growth of keratin on the skin or mucous membranes.
Identifier: DOID:161
Synonyms: Keratoderma Blennorrhagicum; Keratoma; Keratomas; Keratoses; Keratosis Blennorrhagica
Parent terms: is a skin disease
Child terms with annotated genes: erythrokeratodermia variabilis (9); acrokeratosis verruciformis (1); PLACK syndrome (1); ichthyosis (77); keratosis follicularis (15); palmoplantar keratosis (38); porokeratosis (6); seborrheic keratosis (3); cholesteatoma (26); actinic keratosis (4); Urban Schosser Spohn Syndrome (1); Parakeratosis (3); Sclerotylosis (1); Keratolytic Winter Erythema (1)
Evidence codes: EXP inferred from experiment; ISO sequence orthology

Genes annotated directly (11):
- Trp53 (transformation related protein 53): ISO from CTD PMID:16930632
- Krt1 (keratin 1): ISO from CTD PMID:35363433
- Mpo (myeloperoxidase): ISO from CTD PMID:14580687 | susceptibility, ISO PMID:14580687
- Nfe2l2 (nuclear factor, erythroid derived 2, like 2): ISO from CTD PMID:20404090
- Gstm1 (glutathione S-transferase, mu 1): susceptibility, ISO PMID:12485442
- Cat (catalase): ISO from CTD PMID:14580687 | susceptibility, ISO PMID:14580687
- Krt10 (keratin 10): ISO from CTD PMID:35363433
- a (nonagouti): EXP from CTD PMID:32937126
- Keap1 (kelch-like ECH-associated protein 1): ISO from CTD PMID:20404090
- Ahr (aryl-hydrocarbon receptor): ISO from CTD PMID:27869817
- Jup (junction plakoglobin): ISO from ClinVar

Further genes annotated to more specific terms (160):
Tuft1, Sult2b1, Wnt10a, Sack1h, Gm25541, Stat4, Fdps, St14, Rhbdf2, Pnpla1, Ap1s1, Abca12, Orai1, Ercc2, Stim1, Slc12a2, Slc27a4, Spink5, Tnfrsf13b, Trpv4, Snap29, Klk11, Map2k1, Tgfb1, Myc,
Kank2, Mplkip, Dsg1a, Serpinb7, Sash1, Gjb6, Phip, Gjb2, Il2rb, Mmp9, Cers3, Gjb3, Aldh3a2, Lrp1, Mdm2, Spint1, Rela, Lipn, Col7a1, Kdsr, Cst6, Srebf1, Cast, Slurp1, Ahcy,
Gjb4, Dhdds, Perp, Piezo2, Krt14, Stxbp1, Hgf, Fgfr3, Sack1g, Tlr4, Aloxe3, Hif1a, Lamb3, Aagab, Phgdh, Sdr9c7, Elovl4, Cftr, Tuba8, Vps33b, Cirop, Pmvk, Braf, Lbr, Cdkn1a,
Pik3ca, Supv3l1, Pnpla2, Kmt2d, Ebp, Notch1, Tnnt2, Carmil2, Plcg1, Krt5, Mefv, Casp14, Atp2a2, Oca2, Mbtps2, Dkc1, Dsp, Gtf2h5, Pigl, Cyp26a1, Ugcg, Cic, Ctsc, Piga, Elovl1,
Serpina12, Cldn1, Mmp2, Sts, Il6, Clcn5, Adnp, Arid1b, Mtor, Il2, Tnf, Anxa1, Gja1, Krt9, Igfbp3, Suv39h2, Trpv3, Icam1, Vegfa, Fgf2, Cyp4f39, Ctsb, Aire, Mmp1b, Slurp2,
Mvk, Prss8, Il1a, Nsdhl, Asprv1, Aqp5, Nipal4, Knstrn, Il1r1, Rspo1, Ap1b1, Trpm4, Dync2h1, Smarcad1, Krt16, Flg, Gba1, Il1b, Ereg, Krt83, Krt2, Tlr2, Mmp1a, Psat1, Abhd5,
Mvd, Brca2, Csnk2a1, Tgm1, Slc17a9, Alox12b, Ltv1, Snrnp48, Enpp1, Rnu12
